Organism: Homo sapiens
Source: GenCC gene-disease validity submissions

Genes (1):
- ATP11C (ATPase phospholipid transporting 11C (ATP11C blood group)): limited (x-linked, Ambry Genetics); limited (unknown, Labcorp Genetics (formerly Invitae)) PMID:24898253 PMID:26944472

Disease: X-linked congenital hemolytic anemia
Identifier: MONDO:0060455
